# Anti-virulence factor-IN-2

Organism: Homo sapiens
Source: Probes & Drugs

Targets (5):
- HIF1A (hypoxia inducible factor 1 subunit alpha): biochemical pActivity 5.5
- HSD17B10 (hydroxysteroid 17-beta dehydrogenase 10): biochemical pActivity 5.5
- CYP1A2 (cytochrome P450 family 1 subfamily A member 2): biochemical pActivity 6.1
- TP53 (tumor protein p53): biochemical pActivity 5.5
- CYP2C19 (cytochrome P450 family 2 subfamily C member 19): biochemical pActivity 5.4
